Organism: Homo sapiens
Source: Harmonizome dataset Roadmap Epigenomics Histone Modification Site Profiles
Set type: histone modification site profile
Association: gene-histone modification site profile associations by modification of histone near gene in cell or tissue
Measurement: histone DNA-binding by ChIP-seq

Genes (825):
ABCC3 ACOT12 ACR ACSL6 ACTL6B ADAM9 ADAMTS1 ADAMTS19 ADAMTS3 ADAMTS8 ADCY1 ADCY5 ADGRB3 ADORA2B AEBP1 AFP AGBL4 AHCY AKAP7 AKR1E2 ANGPTL2 ANKRD29 ANKS1B ANTXR1 ANXA13
ANXA3 AOC4P APCDD1 APOC1P1 APOE ARHGAP29 ARHGAP8 ARHGEF40 ARPIN ARPIN-AP3S2 ARX ASB14 ASIC2 ASIC4 ASTN2 ATCAY ATOH8 ATP1B2 ATP2C2 ATP6V1C2 B3GAT1 B3GAT2 B3GNT7 B4GALNT2 BACE1
BACE2 BAIAP2L1 BAIAP3 BAMBI BARHL2 BAZ2B BCAT1 BCL11A BDKRB2 BEAN1 BHLHE22 BMPER BOC BOK BOK-AS1 BPI BSND C12orf56 C1orf116 C22orf31 C2CD4C C2orf72 C3orf70 C5orf52 C6orf58
C9orf50 CABCOCO1 CABP7 CACNA1B CADPS2 CALB1 CALB2 CALCA CALD1 CAMKV CAP2 CAPS2 CARD14 CARTPT CASR CAVIN1 CBX2 CCDC169 CCDC169-SOHLH2 CCDC170 CCDC175 CCDC27 CCDC63 CCN2 CCNA1
CCNJL CCR10 CCSER1 CD1B CD1C CD86 CDA CDC42BPA CDCA7 CDH13 CDH16 CDH23 CDHR1 CDX2 CEACAM18 CECR2 CELSR3 CEMIP CERS1 CFAP276 CFD CGREF1 CHAD CHDH CHMP4C
CHN2 CHRD CHRNA4 CHRNA9 CHST3 CHST6 CHST8 CIBAR1 CIBAR1-DT CIITA CIMIP2C CIMIP6 CIZ1 CLDN11 CLEC1A CLGN CLSTN2 CLU CLVS1 CLVS2 CNTFR CNTN4 CNTNAP1 COL15A1 COL19A1
COL5A3 COLGALT2 COXFA4L2 CPLX2 CPNE2 CPNE5 CPXM1 CRACDL CRAMP1 CRH CRNDE CST6 CT62 CTNNA3 CUX2 CXXC4 CYBRD1 CYP11A1 CYRIA CYTL1 DAAM2 DAB1 DCLK2 DDIT4L DEFB126
DENND5B DEUP1 DGCR5 DIPK1B DKK2 DKK3 DLX4 DNAJC22 DOK7 DPYSL2 DPYSL3 DPYSL5 DRD1 DRD3 DRD4 DSC3 DSG2 DUOX1 DUOXA1 DUOXA2 DUSP15 DYNC1I1 DZIP1L ECT2L EDNRA
EGFL6 EHD2 EHF ELAPOR1 ELAVL3 ELN EMILIN2 EMILIN3 EML6 ENO4 ENPP5 EPHA7 EPHA8 EPHB4 EPHX3 EPN3 ERC2 ETV4 EVI5 F2RL1 F3 F5 FA2H FAAH FAM120A2P
FAM151B FAM163A FAM171A2 FAM171B FAM3B FBLN2 FBXL16 FFAR2 FGA FGD3 FGF1 FGF14 FGF17 FGF18 FGF19 FGF5 FHIP1A FHOD3 FKBP1B FLJ16779 FLJ41941 FLT4 FMN1 FMNL2 FN1
FOLR2 FOXE1 FREM3 FRMD3 FRMD5 FRMPD2 FSTL4 GABRB1 GAD2 GAL GAL3ST4 GALNT3 GAPT GCAT GDF1 GDF15 GEM GFPT2 GFRA2 GFRA3 GGT7 GHR GJA1 GJA3 GJB3
GLIS1 GLT1D1 GLT8D2 GNAO1-AS1 GNB4 GNG4 GPR139 GPRC5A GPRC5B GPRC5C GRAMD2A GREM1 GRIA1 GRIK2 GRIN2D GRIN3B GRK1 GRM1 GUCY1A2 GUCY1B2 HAND1 HAO2 HAP1 HAPLN1 HAS2
HAS2-AS1 HCK HCN2 HES2 HES5 HHEX HIF3A HJV HLA-L HOMER3 HOXB7 HOXD8 HPCAL4 HR HRG HS3ST1 HSPB2 HSPB2-C11orf52 HTR3C IGDCC4 IGF2BP3 IGFBP2 IGFBP3 IGFBP7 IGFL3
IHH IL17RB IL17RD IL17REL IL1R2 IL20RA IL36B ILDR1 INHA IQSEC1 IQSEC2 ITGA8 ITGA9 ITGB8 ITIH5 JCAD KANK4 KATNAL2 KAZN KCNA1 KCNF1 KCNH3 KCNH8 KCNJ12 KCNJ2
KCNK1 KCNN1 KCNS3 KCTD8 KIAA1614 KIF23 KIR3DX1 KIRREL1 KIRREL2 KISS1R KITLG KLF5 KLHL23 KLHL29 KLHL35 KLK10 KRT26 KRT83 KRTAP9-9 L3MBTL1 LAMA4 LBX1 LDLRAD2 LGI1 LGMN
LGR6 LHCGR LIF LILRA1 LINC02915 LINGO3 LIX1 LMNA LMOD3 LOC100126784 LOC100132891 LOC100288974 LOC100506085 LOC100507389 LOC148709 LOC200726 LOC283038 LOC283299 LOC284648 LOC339529 LOC400548 LOC440461 LOC643802 LOC653486 LOC730101
LOXL2 LPAR1 LPAR3 LRIG3 LRP3 LRRC10B LRRC25 LRRC32 LRRC4C LRRN2 LY6K LYPD5 M1AP MAGI2 MAP2 MAPK12 MARCHF11 MARVELD3 MATN3 MB21D2 MCAM MCIDAS MDFI MED12L MEDAG
MEFV MERTK METTL21C MFAP2 MFAP3L MFAP5 MFSD2B MGAT3 MGAT5B MGLL MIR1-1 MIR125B1 MIR1266 MIR130A MIR138-1 MIR184 MIR1915HG MIR3119-1 MIR3119-2 MIR3150A MIR3189 MIR31HG MIR320B1 MIR4311 MIR4325
MIR4488 MIR4497 MIR4634 MIR595 MIR9-3 MIXL1 MMP16 MMP17 MOBP MPP3 MPPED1 MRAS MSRB3 MSX1 MT1A MT1H MT1JP MT1L MTMR7 MYH10 MYH14 MYLK MYO10 MYOCD MYOF
MYOM2 MYRIP NAALAD2 NALCN NBEA NCAM2 NCCRP1 NCS1 NEBL NECTIN1 NEFH NEURL1 NEURL1B NEUROG2 NFE2 NHSL3 NIBAN1 NID1 NIM1K NIPAL2 NKAIN1 NKAIN2 NKAIN3 NKAIN4 NKAPL
NKD2 NKX1-2 NMBR NMU NOS2 NPFFR1 NPHS2 NPPB NPPC NPR1 NPY NPY1R NRN1 NRP1 NTF3 NTN4 NUDT16L2P NXPH3 OPHN1 OPRK1 OPTC OR10A6 OR10T2 OR10X1 OR2AG1
OR2G3 OR4D6 OR4K1 OR52E6 OR52I2 OR52N4 OR6C2 OR6C68 OR6K6 ORM1 OTOF OTOP2 OXTR P2RY6 PADI2 PADI3 PAK6-AS1 PALM2AKAP2 PALMD PAPOLB PAPPA PAPSS2 PAQR9 PAX2 PAX6-AS1
PCDH10 PCDHA2 PCDHB14 PCDHB19P PCDHGA1 PCOLCE2 PDE4B PDGFRL PDK4 PDX1 PEX5L PHLDA2 PHOSPHO1 PHOX2A PIANP PITX3 PIWIL3 PLAC9 PLCB1 PLCD4 PLD5 PLEKHA7 PLEKHG6 PLK5 PLOD2
PLPPR4 PLPPR5 PLXDC2 PNLIPRP3 PNMA2 PODN PODXL PPP1R14C PPP1R1A PPP1R2B PREX1 PRKCG PRKG1 PRLH PRLHR PROM1 PROS1 PRR35 PRSS46P PTCHD4 PTGER3 PTGS2 PTK7 PTPN3 PTPRE
PTPRU PXDC1 PYDC1 RAB11FIP4 RAB23 RAB3C RAI14 RAMP1 RARB RARRES2 RASAL2 RASGEF1A RASGEF1C RASL11B RAX RBM24 RBMS1 RBP3 RCAN2 RCAN3 RCAN3AS RELN REN RESP18 RFX4
RFX6 RGS22 RGS7 RHBDF1 RHBG RHOJ RIIAD1 RMST RNF126P1 RNF144B RNF180 RPRML RPS6KA2 RTKN RXFP3 RXRG S100A7 SALL2 SAMD14 SCAND3 SCGB1C1 SCGB3A2 SCN1A SCRN1 SCUBE2
SDC3 SDR16C5 SEC14L3 SEC14L5 SEMA3F SEPTIN10 SEPTIN3 SEPTIN9 SERPINB13 SETD7 SEZ6L2 SGK1 SGPP2 SH2D5 SH3PXD2A SHANK3 SHISA2 SHTN1 SIGLEC7 SIRPA SIX4 SLC10A4 SLC16A12 SLC16A8 SLC17A8
SLC22A14 SLC22A2 SLC22A7 SLC24A4 SLC29A4 SLC30A3 SLC34A2 SLC35G2 SLC44A3 SLC44A5 SLC4A4 SLC6A1 SLC6A3 SLC8A2 SLCO2A1 SLIT3 SMAD5 SMAD6 SMCO4 SMO SMPDL3A SMTNL2 SNCA SNORD113-1 SNORD114-21
SNX22 SNX32 SORCS2 SOWAHC SOX13 SOX17 SOX4 SOX9 SPATA6 SPATS1 SPEG SPR SPTBN1 SRGAP1 SSTR2 ST6GALNAC5 STC1 STK32A STMN2 STXBP1 STXBP5L SULF2 SULT1C5P SYDE1 SYNC
SYNDIG1L SYPL2 SYT3 SYT7 TAC3 TACR1 TAL1 TAMALIN TANC1 TBATA TBC1D9 TBX4 TCHH TEKT2 TENM4 TENT5B TEX36 TGFA TGFB2 THAP10 THBS2 THY1 TIMP3 TLCD4-RWDD3 TLL2
TM2D2 TMEFF2 TMEM132E-DT TMEM145 TMEM151A TMEM163 TMEM176B TMEM196 TMEM200B TMEM200C TMEM215 TMEM220 TMEM26 TMEM272 TMEM51 TMEM51-AS1 TMEM74 TMEM98 TNFRSF21 TNK1 TNRC18 TNS1 TP73 TPTEP1 TRHDE
TRIM17 TRIM29 TRIO TRNP1 TRPV4 TSPAN11 TTC9 TTLL9 TUBB6 UBQLN3 UNC13A UNC80 USP43 UST VANGL2 VCAN VGLL2 VIPR2 VLDLR VSTM2B VSTM2L VSTM5 VTRNA2-1 VWA3B VWA5B1
WDR17 WDR86 WFDC1 WFDC10A WLS WNT11 WNT9A WSCD2 XKR5 XKR7 YBX3P1 ZBTB7C ZBTB8A ZG16B ZNF177 ZNF300P1 ZNF365 ZNF532 ZNF608 ZNF618 ZNF660 ZNF663P ZNF804B ZNF833P ZYG11A

Gene list: H3K27me3_CD8 Memory Primary Cells
